Organism: Mus musculus
Source: MSigDB 2026.2.Mm, GO biological process

Members (16):
Agt, Bbs2, Cacna1g, Calhm5, Cd38, Edn1, Edn2, Ednra, Fam3a, Grip2, Htr2a, Mkks, Mylk, Nmu, Scnn1b, Smpd3

Gene list: GOBP_TONIC_SMOOTH_MUSCLE_CONTRACTION
tonic smooth muscle contraction
Exact source: GO:0014820
